Organism: Homo sapiens
Source: Harmonizome dataset COMPARTMENTS Curated Protein Localization Evidence Scores
Set type: cellular component
Association: protein-cellular component associations by integrating evidence from manual literature curation
Measurement: association by literature curation

Genes (16):
- CXCR2 (C-X-C motif chemokine receptor 2)
- SRGN (serglycin)
- PIK3CG (phosphatidylinositol-4,5-bisphosphate 3-kinase catalytic subunit gamma)
- PIK3CD (phosphatidylinositol-4,5-bisphosphate 3-kinase catalytic subunit delta)
- S100A13 (S100 calcium binding protein A13)
- KIT (KIT proto-oncogene, receptor tyrosine kinase)
- PLA2G3 (phospholipase A2 group III)
- BTK (Bruton tyrosine kinase)
- YWHAZ (tyrosine 3-monooxygenase/tryptophan 5-monooxygenase activation protein zeta)
- LAT2 (linker for activation of T cells family member 2)
- NPPA (natriuretic peptide A)
- ADORA3 (adenosine A3 receptor)
- RASGRP1 (RAS guanyl releasing protein 1)
- LYN (LYN proto-oncogene, Src family tyrosine kinase)
- CPLX2 (complexin 2)
- LAT (linker for activation of T cells)

Gene list: mast cell granule
Coarse, bluish-black staining cytoplasmic granules, bounded by a plasma membrane and found in mast cells and basophils. Contents include histamine, heparin, chondroitin sulfates, chymase and tryptase. (Gene Ontology, GO_0042629)
